cAMP binding
Dictyostelium discoideum, Gene Ontology annotations

Binding to cAMP, the nucleotide cyclic AMP (adenosine 3',5'-cyclophosphate).

Identifier: GO:0030552
Synonyms: 3',5' cAMP binding; 3',5'-cAMP binding; adenosine 3',5'-cyclophosphate binding; cyclic AMP binding
Parent terms: is a cyclic nucleotide binding; is a adenyl ribonucleotide binding; is a anion binding
Aspect: molecular function
Evidence codes: IBA biological aspect of ancestor; IDA direct assay; IEA electronic annotation; IMP mutant phenotype; ISS sequence or structural similarity; TAS traceable author statement

Genes annotated directly (15):
- mhkA (Alpha kinase family protein): enables, IDA PMID:26260792
- sahA (AdoHyc hydrolase): enables, TAS PMID:6299402
- carB (G-protein-coupled receptor): enables, IDA PMID:1537842; IDA PMID:2722797; IEA
- carA-1 (G-protein-coupled receptor): enables, IDA PMID:15507682; IDA PMID:1648967; IMP PMID:17630977; IDA PMID:8999903; 2 more
- capA-1 (cAMP-binding protein): enables, IDA PMID:2722797
- pdsA (cAMP phosphodiesterase): enables, IDA PMID:2722797
- carC (G-protein-coupled receptor): enables, IDA PMID:1537842; IDA PMID:2722797; IMP PMID:9578623; IEA
- crlC (G-protein-coupled receptor family protein): enables, IEA
- crlB (G-protein-coupled receptor family protein): enables, IEA
- pdeD (beta-lactamase domain-containing protein): enables, IBA
- pdeE (beta-lactamase domain-containing protein): enables, IBA
- pkaR (protein kinase A regulatory subunit): enables, IMP PMID:1312226; IDA PMID:16453431; IDA PMID:1728597; IDA PMID:2450571; 1 more
- carA-2 (G-protein-coupled receptor): enables, IDA PMID:15507682; IDA PMID:1648967; IMP PMID:17630977; IDA PMID:8999903; 2 more
- capA-2 (cAMP-binding protein): enables, IDA PMID:2722797
- carD (G-protein-coupled receptor): enables, TAS PMID:15473840; IDA PMID:2722797; IEA; ISS PMID:7958880
